microRNA: gga-miR-221-5p
Species: Gallus gallus
Database: miRDB v6.0
Method: targets predicted by MirTarget, scored from 50 to 100; a score above 80 is most likely real

Predicted targets, score 80 to 90 (21):
ADRA1B, SLC7A2, GRM5, ARHGAP33, NTRK2, MSH2, RHPN2, SIAH3, LOC421125, ADORA2B, LOC107054460, CCSER1, FBXL2, EPC2, CRIPT, TRAF7, BEST1, GAS1, GTF3C5, CAPN10, BCOR

Predicted targets, score 90 to 100 (4):
- LUC7L3 (LUC7 like 3 pre-mRNA splicing factor)
- MYO1E (myosin IE)
- RIMKLB (ribosomal modification protein rimK like family member B)
- WDR7 (WD repeat domain 7)

Transcript models since retired from RefSeq, score 80 or more (20):
- XM_004941488
- XM_004949394
- XM_015273682
- XM_015277387
- XM_015278619
- XM_015279079
- XM_015279789
- XM_015279794
- XM_015279796
- XM_015285434
- XM_015290845
- XM_015290847
- XM_015290848
- XM_015290852
- XM_015290853
- XM_015292479
- XM_015292480
- XM_015292784
- XM_015293504
- XM_422361
